Organism: Drosophila melanogaster
Source: Alliance of Genome Resources curated wild-type expression

Genes expressed here (2):
- Antp (Antennapedia): (embryonic stage 13, in situ reporter) PMID:9436985
- CdGAPr (Cd GTPase activating protein-related): (embryonic stage 14, RNA in situ) PMID:10842085; (embryonic stage 13, RNA in situ) PMID:10842085

Structure: prothoracic segment posterior compartment
Any embryonic segment posterior compartment (FBbt:00111532) that is part of some prothoracic segment (FBbt:00000017).
Identifier: FBbt:00007633
Parent terms: is a embryonic segment posterior compartment; part of prothoracic segment; part of parasegment 4
